Organism: Candida parapsilosis CDC317
Source: Gene Ontology annotations
Aspect: biological process
Evidence codes: IEA electronic annotation

Genes annotated directly: acts upstream of or within, IEA (4):
- CPAR2_502080 (uncharacterized protein)
- SPT14 (phosphatidylinositol N-acetylglucosaminyltransferase)
- CPAR2_503430 (uncharacterized protein)
- CPAR2_100720 (uncharacterized protein)

GO term: GPI anchor biosynthetic process
The chemical reactions and pathways resulting in the formation of a glycosylphosphatidylinositol (GPI) anchor that attaches some membrane proteins to the lipid bilayer of the cell membrane. The phosphatidylinositol group is linked via the C-6 hydroxyl residue of inositol to a carbohydrate chain which is itself linked to the protein via an ethanolamine phosphate group, its amino group forming an amide linkage with the C-terminal carboxyl of the protein. Some GPI anchors have variants on this canonical linkage.
Identifier: GO:0006506
Synonyms: glycosylphosphatidylinositol biosynthesis; glycosylphosphatidylinositol biosynthetic process; GPI anchor anabolism; GPI anchor biosynthesis; GPI anchor formation; GPI anchor synthesis
Parent terms: is a GPI anchor metabolic process; is a glycolipid biosynthetic process; is a glycerophospholipid biosynthetic process; part of GPI anchored protein biosynthesis
